# GO0031665 negative regulation of lipopolysaccharide mediated signaling pathway

Organism: Mus musculus
Source: miEAA, miRWalk GO mature

microRNAs (2):
- mmu-let-7b-5p
- mmu-miR-30e-5p
